autosomal recessive congenital indifference to pain
Rattus norvegicus, Alliance of Genome Resources disease annotations

A neuropathy characterized by complete absence of pain perception with no impairment of other sensory, motor, or autonomic modalities that has material basis in homozygous or compound heterozygous loss-of-function mutation in the SCN9A gene on chromosome 2q24. Hyposmia or anosmia is also common.

Identifier: DOID:0070688
Synonyms: asymbolia for pain; CHANNELOPATHY-ASSOCIATED CONGENITAL INSENSITIVITY TO PAIN, AUTOSOMAL RECESSIVE; CIP; Congenital Analgesia, Autosomal Recessive; congenital indifference to pain, autosomal recessive
Parent terms: is a autosomal recessive disease; is a neuropathy; is a Channelopathies; is a Congenital Pain Insensitivity
Evidence codes: IEA electronic annotation

Associated genes (1):
- Scn9a (sodium voltage-gated channel alpha subunit 9): implicated via orthology, IEA based on SCN9A (Hsa)
